Structure: sinus venosus right horn
Species: Mus musculus
Database: Alliance of Genome Resources curated wild-type expression
Identifier: EMAPA:16239
Parent terms: part of sinus venosus
Aspect: anatomical structure

Genes expressed here (11):
- Acta2 (actin alpha 2, smooth muscle, aorta): (TS17, immunohistochemistry) PMID:12629673
- Armh4 (armadillo-like helical domain containing 4): (TS15, RNA in situ) PMID:31655130; (TS12, RNA in situ) PMID:31655130
- Atp2a2 (ATPase, Ca++ transporting, cardiac muscle, slow twitch 2): (TS20, immunohistochemistry) PMID:12629673
- Gata6 (GATA binding protein 6): (TS13, knock-in reporter) PMID:9895320
- Hcn4 (hyperpolarization-activated, cyclic nucleotide-gated K+ 4): (TS16, RNA in situ) PMID:14643687; (TS12, RNA in situ) PMID:14643687; 1 more
- Hopx (HOP homeobox): (TS13, RNA in situ) PMID:14516659
- Mtus1 (mitochondrial tumor suppressor 1): (TS13, RNA in situ) PMID:24288149
- Myh6 (myosin, heavy polypeptide 6, cardiac muscle, alpha): (TS17, immunohistochemistry) PMID:12629673
- Nfatc1 (nuclear factor of activated T cells, cytoplasmic, calcineurin dependent 1): (TS13, knock-in reporter) PMID:27056912
- Tbx18 (T-box18): (TS19, RNA in situ) PMID:16709898; (TS19, knock-in reporter) PMID:16709898
- Tll1 (tolloid-like): (TS13, RNA in situ) PMID:10331975
